intellectual developmental disorder, X-linked 110
Homo sapiens, GenCC gene-disease validity submissions

Identifier: MONDO:0859086

Genes (1):
- FGF13 (fibroblast growth factor 13): strong (x-linked, PanelApp Australia) PMID:34184986
